# mitochondrial ATP-gated potassium channel activity

Organism: Mus musculus
Source: Gene Ontology annotations
Aspect: molecular function
Evidence codes: IDA direct assay; IEA electronic annotation; ISO sequence orthology

Enables the ATP-dependent diffusion of a potassium ion across the mitochondrial inner membrane.

Genes annotated directly (1):
- Ccdc51 (coiled-coil domain containing 51): enables, IDA PMID:31435016; IEA; ISO

Identifier: GO:0062156
Synonyms: mitochondrial potassium channel activity; mitoK-ATP activity
Parent terms: is a potassium channel activity; is a ATP-gated ion channel activity; is a ligand-gated monoatomic cation channel activity
